brachyury
Homo sapiens, Harmonizome dataset GeneRIF Biological Term Annotations

Set type: biological term
Association: gene-biological term associations from literature-supported statements describing functions of genes
Measurement: association by literature curation

Genes (15):
- BCL6 (BCL6 transcription repressor)
- ETS2 (ETS proto-oncogene 2, transcription factor)
- FGFR4 (fibroblast growth factor receptor 4)
- INHBA (inhibin subunit beta A)
- MITF (melanocyte inducing transcription factor)
- MIXL1 (Mix paired-like homeobox)
- MYC (MYC proto-oncogene, bHLH transcription factor)
- PAX8 (paired box 8)
- SMARCD3 (SWI/SNF related BAF chromatin remodeling complex subunit D3)
- TBX1 (T-box transcription factor 1)
- TBXT (T-box transcription factor T)
- TGFB1 (transforming growth factor beta 1)
- TP63 (tumor protein p63)
- TWIST1 (twist family bHLH transcription factor 1)
- WEE1 (WEE1 G2 checkpoint kinase)
